Set: Angiography
Species: Homo sapiens
Database: Harmonizome dataset dbGAP Gene-Trait Associations
Set type: trait
Association: gene-trait associations curated from genetic association studies
Measurement: genetic association by data aggregation from genome-wide association and other genetic association studies

Genes (10):
- RNF19A (ring finger protein 19A, RBR E3 ubiquitin protein ligase)
- OPCML (opioid binding protein/cell adhesion molecule like)
- PALLD (palladin, cytoskeletal associated protein)
- ANKRD2 (ankyrin repeat domain 2)
- MYT1L (myelin transcription factor 1 like)
- TRPM3 (transient receptor potential cation channel subfamily M member 3)
- COL4A2 (collagen type IV alpha 2 chain)
- SMARCA2 (SWI/SNF related BAF chromatin remodeling complex subunit ATPase 2)
- MCUB (mitochondrial calcium uniporter dominant negative subunit beta)
- CTNNBL1 (catenin beta like 1)
